Gene list: 15618438-Table1
Species: Homo sapiens
Database: Harmonizome dataset GeneSigDB Published Gene Signatures
Study: PMID:15618438
Link: http://genesigdb.org/genesigdb/signaturedetail.jsp?signatureId=15618438-Table1
Set type: PubMedID
Association: gene-PubMedID associations by PubMedID of publication reporting gene signature
Measurement: association by data aggregation

Genes (42):
MPC1, ACSL1, MARCKS, HSPD1, HSPA13, MDM2, PRKAR2B, NOTCH2, TNNI3, RPS21, PPIB, COX8BP, FABP3, FABP4, CFD, PLN, PFKFB2, DDX42, TNNT2, CPA3, UCP1, NDUFB3, THRSP, UQCRFS1, AURKAIP1,
RBP4, EFEMP1, INHA, SERINC3, DDIT3, ANKRD1, MYL7, NDUFS6, COL1A1, FDFT1, PC, PGGT1B, COX4I1, NDUFA5, ATP5IF1, PCK1, COX5B
